Organism: Homo sapiens
Source: GenCC gene-disease validity submissions

Genes (1):
- MAT1A: strong (autosomal dominant, Ambry Genetics); strong (autosomal recessive, Ambry Genetics); definitive (autosomal recessive, Ambry Genetics); moderate (autosomal dominant, Ambry Genetics); 7 more

Disease: methionine adenosyltransferase deficiency
Identifier: MONDO:0009607
